Cancer cell, Stomach, Gastrointestinal Stromal Tumor
Mus musculus, CellMarker 2.0

Cell Ontology: CL:0001064
Papers: A smooth muscle-derived, Braf-driven mouse model of gastrointestinal stromal tumor (GIST): evidence for an alternative GIST cell-of-origin. The Journal of pathology 2020 (PMID 32944951)
Tissue: Stomach
Condition: Gastrointestinal Stromal Tumor

Marker genes (2):
- Ano1 (anoctamin 1, calcium activated chloride channel): experiment (PMID 32944951)
- Kit (Kit proto-oncogene receptor tyrosine kinase): experiment (PMID 32944951)
